decreased late germinal center B cell number
Mus musculus, Mouse Genome Informatics, Mammalian Phenotype annotations of single-gene genotypes

reduction in the number of germinal center B cells expressing IgG1 and lacking expression of IgD

Identifier: MP:0013685
Synonyms: decreased late germinal centre B cell number; reduced late germinal center B cell number; reduced late germinal centre B cell number
Parent terms: is a decreased germinal center B cell number; is a abnormal late germinal center B cell number

Genes whose perturbation gives this phenotype (1):
- Aicda (activation-induced cytidine deaminase): Aicda<tm1b(EUCOMM)Hmgu>/Aicda<tm1b(EUCOMM)Hmgu>
